Phenotype: decreased size of the mandibular arch
Species: Xenopus laevis
Database: Xenbase phenotype annotations
Description: An abnormal reduction in the size of the mandibular arch.
Identifier: XPO:0103349
Synonyms: abnormally small mandibular arch

Genes whose perturbation gives this phenotype (2):
- dse.L (dermatan sulfate epimerase L homeolog): morpholino injection PMID:27101845
- dse.S (dermatan sulfate epimerase S homeolog): morpholino injection PMID:27101845
